Organism: Homo sapiens
Source: Harmonizome dataset PFOCR Pathway Figure Associations 2023
Set type: pathway

Genes (7):
- BAD (BCL2 associated agonist of cell death)
- PDK1 (pyruvate dehydrogenase kinase 1)
- PTEN (phosphatase and tensin homolog)
- RHEB (Ras homolog, mTORC1 binding)
- TSC1 (TSC complex subunit 1)
- TSC2 (TSC complex subunit 2)
- UVRAG (UV radiation resistance associated)

Set: PMC3187613__F5
Signaling pathways that regulate mammalian autophagy (Pathway Figure Optical Character Recognition, )
Study: PMC3187613
Link: https://pfocr.wikipathways.org/figures/PMC3187613__F5.html
